Organism: Homo sapiens
Source: Enrichr library IDG Drug Targets 2022
Set type: protein targets of a drug or compound
Resource: https://drugcentral.org/

Genes (16):
- GRIN2D (glutamate ionotropic receptor NMDA type subunit 2D)
- HRH1 (histamine receptor H1)
- GRIN2C (glutamate ionotropic receptor NMDA type subunit 2C)
- ADRA1B (adrenoceptor alpha 1B)
- GRIN1 (glutamate ionotropic receptor NMDA type subunit 1)
- GRIN2A (glutamate ionotropic receptor NMDA type subunit 2A)
- ADRA1A (adrenoceptor alpha 1A)
- KCNH2 (potassium voltage-gated channel subfamily H member 2)
- EBP (EBP cholestenol delta-isomerase)
- ADRA1D (adrenoceptor alpha 1D)
- HTR1A (5-hydroxytryptamine receptor 1A)
- GRIN2B (glutamate ionotropic receptor NMDA type subunit 2B)
- ADRA2A (adrenoceptor alpha 2A)
- SIGMAR1 (sigma receptor chaperone 1)
- TMEM97 (transmembrane protein 97)
- HTR2A (5-hydroxytryptamine receptor 2A)

Gene set: Ifenprodil
